Phenotype: resistance to chemicals: normal (chromium(6+))
Species: Saccharomyces cerevisiae S288C
Database: Saccharomyces Genome Database phenotype annotations
Parent terms: is a resistance to chemicals: normal

Genes whose perturbation gives this phenotype (7):
- DNL4 (DNA ligase (ATP) DNL4): null, classical genetics, anaerobic conditions PMID:17923397
- MRE11 (MRX complex nuclease subunit): null, classical genetics, anaerobic conditions PMID:17923397
- RAD50 (MRX complex DNA-binding subunit): null, classical genetics, anaerobic conditions PMID:17923397
- RAD52 (recombinase RAD52): null, classical genetics, anaerobic conditions PMID:17923397
- SAE2 (ssDNA endodeoxyribonuclease SAE2): null, classical genetics, anaerobic conditions PMID:17923397
- XRS2 (Xrs2p): null, classical genetics, anaerobic conditions PMID:17923397
- YKU70 (ATP-dependent DNA helicase YKU70): null, classical genetics, anaerobic conditions PMID:17923397
